Organism: Gallus gallus
Source: miEAA, miRBase Seed family mature

microRNAs (1):
- gga-miR-1659

microRNA set: AGGGCAG
